# troponin complex

Organism: Homo sapiens
Source: Harmonizome dataset COMPARTMENTS Text-mining Protein Localization Evidence Scores
Set type: cellular component
Association: protein-cellular component associations from automated text-mining of biomedical literature
Measurement: association by text-mining

A complex of accessory proteins (typically troponin T, troponin I and troponin C) found associated with actin in muscle thin filaments; involved in calcium regulation of muscle contraction. (Gene Ontology, GO_0005861)

Genes (77):
TNNT2, TNNI3, TPM1, MB, FABP3, NPPB, CTNS, CRP, TNNT3, PYGB, PYGL, PYGM, LCN2, ITGA2B, IKZF3, PAPPA, DNAH8, TCF15, GOT2, GDF15, CST3, TPM2, TNNI2, TNNC1, LGALS3,
PIK3C2A, CALM3, CALM2, CALM1, ADM, ALB, C1QTNF3, RCAN3, DHX40, ENHO, TNNI1, MYOM2, MYL3, C16orf82, PKNOX1, LCN8, CD40LG, MYOM3, TNN, MGAM, GOT1, INTU, LGALS2, IL18, CSRP2,
GATA4, QRSL1, SDSL, FRG1, RCAN2, TEAD1, PVALB, MYL2, CAPZB, CA3, AMH, IL33R, MPO, HAVCR1, PDCD1, APOBEC2, GSN, CHEK2, PCM1, CCR1, NPPA, PLAG1, ACVR2B, BET1, LXN,
TRIM32, PLAT
